Organism: Danio rerio
Source: singleCellBase
Tissue: Pineal Gland

Markers, PMID 31178320 (1):
asip2b

Cell type: Epithelial cell, Pineal Gland
Subtypes: Retinal-pigment epithelium like
Papers: Agouti-Related Protein 2 Is a New Player in the Teleost Stress Response System
